# HOXA11 (homeobox A11)

Organism: Homo sapiens
Source: ChEA3 tissue library, muscle
Content: genes co-expressed with the factor in samples of this tissue

Co-expressed genes (300):
HOXA9, HOXA10, HOXC4, HOXB7, HOXC6, HOXA6, HOXC11, HOXA13, SUV39H1, PCTP, HOXA7, TTC4, USP10, HOXD11, MSH5-SAPCD1, HOXD10, MGME1, HOXB6, OIP5, MRPL9, RITA1, GCSHP5, HOXD9, KDM8, GCSH,
ST13, RBFA, PITX2, HOXA1, MRPL37, TBCE, MRPS2, IMP3, RP11-423H2.1, EGFLAM, MANEAL, BRMS1L, DUS2, GALNT11, RAB1B, COCH, ADRA2C, GPS2, CENPV, HOXB8, RP11-486O13.5, CCNQ, PRAC2, HOXD3, HOXC5,
HOXC10, HAUS5, HDAC3, SMOC1, HOXC9, GPS2P1, SLC37A4, RRN3, NARS2, FOXD3, RP11-834C11.12, DDX19B, GFER, MZT1, ARL6IP4, THTPA, RPA1, MAZ, GLO1, PA2G4, UTP18, TDRKH, RPS6KB2, HOXB9, RP11-702H23.2,
GLE1, WDR77, HOXA3, ALX3, ENHO, C14orf93, VAMP8, UNG, FAM53C, TNF, PPP2R5D, UCHL3, EOLA1, POLDIP2, OGFRL1, SIX2, RPRD1A, TSSK1A, ABT1, AK1, NAP1L4, PCBP1, RPA2, STUB1, AARSD1,
GPN1, ACOT6, SLX1A, SULT1A4, CWC15, PAQR4, HOXC8, TMEM265, WFIKKN2, NSFL1C, MAD2L2, SAPCD1, EVX1, TRIM39, HOXD13, PYCR2, CMTM8, MRPL46, EMC9, ZC3HC1, HMX1, MAGEB17, ELOA, E2F4, ERLEC1P1,
KIF22, HOXA4, RP11-27I1.4, DONSON, MRLN, CCM2L, PRPF31, RPIA, PRMT5, GCSHP3, NCBP2L, TAF5L, ENTPD3, TMEM102, MBLAC1, INCA1, ZDHHC4, ZNF174, POLE3, PSMD7, DHRS4, VXN, ZBED1, AMZ2, SHISA8,
SERGEF, TPPP2, HOXA5, EOLA2, THOC3, RNF2P1, PPA1, YWHAE, SNRPB, BMS1, C10orf143, RCC1L, OVCA2, THAP3, RRM1, OR8T1P, ACSM5, POP7, CLPSL2, GLDC, PAIP2, AC093063.2, ACR, VBP1, EN1,
BPHL, GPATCH3, RPS15, CCDC86, EEF2KMT, HSPA14, CDIPTOSP, HMGN2P15, RP11-204M4.2, EN2, RNF126, AP4B1, HOXC13, SNRPA, RFC2, OGFOD2, NOL12, NRN1, NINJ2, PINK1, MRGBP, RPL13, TMEM177, CHCHD2, RP11-213G2.1,
C6orf47, TTC36, KCNE2, PHB1, CHTOP, BCL2L12, GLYCTK, SYNJ2BP-COX16, C1QTNF9, ABHD10, ELOVL2, MISFA, C18ORF21, DCK, CHRNA5, ATP13A5, RECQL4, ARL6IP6, GPR146, NOP14, RNASE3, EIF2B2, AGAP7P, NHLH2, DCTPP1,
TOMM40, RP11-746M1.8, PTGES3, RP11-96L14.7, ZNF593, ASCL5, FKBP4, RP11-104G3.2, MRPS27, ZNF689, MTHFD1, SMIM2, MIS18A, GTPBP3, NANOS1, ZNF768, PKN3, SKOR1, CMC4, RNF166, PRPS1, NEURL4, RPL7P42, ASB13, C16orf46,
PCGF6, PDZD4, TRDC, AC092573.2, MAD2L1, FTCDNL1, HOXD12, AC005255.5, REP15, CAPN3, PRPH, MDC1, FBXW10B, MCMDC2, DNAJC9, TAF5, AC131097.4, AP000347.4, TDH, THAP7, SLC25A1P5, PRR16, RP11-505K9.4, C1QBP, FLT4,
MAP7D2, NCAPG2, TPBGL, TBC1D14, SEPHS2, EMD, GOLGA7B, POLR1E, PLAC1, SCML1, CCDC140, CDX2, HIRIP3, C20orf204, EEF1DP2, TXNL4B, DUS1L, RP11-551L14.8, SNUPN, CCL27, PMPCA, RP5-1061H20.3, CFAP298, METTL17, AGAP10P
